Organism: Bos taurus
Source: Gene Ontology annotations
Aspect: biological process
Evidence codes: IEA electronic annotation; ISS sequence or structural similarity

Genes annotated directly (2):
- RBM22 (RNA binding motif protein 22): involved in, IEA; ISS
- YWHAE (tyrosine 3-monooxygenase/tryptophan 5-monooxygenase activation protein epsilon): involved in, ISS

Genes annotated directly: involved in, IEA (6):
- BAG3 (BAG cochaperone 3)
- CAMK1 (calcium/calmodulin dependent protein kinase I)
- MLLT6 (MLLT6, PHD finger containing)
- SFN (stratifin)
- SIRT6 (sirtuin 6)
- XPO4 (exportin 4)

GO term: positive regulation of protein export from nucleus
Any process that activates or increases the frequency, rate or extent of directed movement of proteins from the nucleus into the cytoplasm.
Identifier: GO:0046827
Synonyms: positive regulation of protein export from cell nucleus; positive regulation of protein export out of nucleus; positive regulation of protein transport from nucleus to cytoplasm; positive regulation of protein-nucleus export; up regulation of protein export from nucleus; up-regulation of protein export from nucleus
Parent terms: is a positive regulation of nucleocytoplasmic transport; is a regulation of protein export from nucleus; is a positive regulation of intracellular protein transport
Regulates: positively regulates protein export from nucleus
